Pathway: Kidney Function - Distal Convoluted Tubule
Species: Mus musculus
Database: SMPDB, Enrichment Map gene sets
Identifier: SMP0121012
Note: members projected from human orthologs

Genes (14):
- Aqp3 (aquaporin 3)
- Trpv5 (transient receptor potential cation channel, subfamily V, member 5)
- Atp1b3 (ATPase, Na+/K+ transporting, beta 3 polypeptide)
- Aqp2 (aquaporin 2)
- Clcnkb (chloride channel, voltage-sensitive Kb)
- Atp1a1 (ATPase, Na+/K+ transporting, alpha 1 polypeptide)
- Atp1a3 (ATPase, Na+/K+ transporting, alpha 3 polypeptide)
- Atp1a2 (ATPase, Na+/K+ transporting, alpha 2 polypeptide)
- Atp4b (ATPase, H+/K+ exchanging, beta polypeptide)
- Atp1b1 (ATPase, Na+/K+ transporting, beta 1 polypeptide)
- Atp4a (ATPase, H+/K+ exchanging, gastric, alpha polypeptide)
- Slc12a3 (solute carrier family 12, member 3)
- Atp1b2 (ATPase, Na+/K+ transporting, beta 2 polypeptide)
- Slc8a1 (solute carrier family 8 (sodium/calcium exchanger), member 1)
